NCIH1781
Homo sapiens, Harmonizome dataset CCLE Cell Line Gene CNV Profiles

disease: adenocarcinoma; bronchoalveolar carcinoma (lung primary) (Cell Line Ontology, CLO_0008018)

Set type: cell line
Association: gene-cell line associations by copy number variation of gene across cell lines
Measurement: copy number variation by microarray

High copy number (685):
BAZ1A, MIA2, INSM2, EAPP, PRORP, FBXO33, LOC100288846, IGBP1P1, CFL2, NFKBIA, SRP54, PSMA6, PPP2R3C, SPTSSA, RALGAPA1, SNX6, FAM177A1, BRMS1L, NKX2-1, NKX2-8, MIR4503, SFTA3, PAX9, SLC25A21-AS1, MBIP,
PTCSC3, SLC25A21, PNN, TRAPPC6B, GEMIN2, SEC23A, CLEC14A, SSTR1, LINC00639, SRSF7, GALM, GSDMD, NAPRT, MROH6, MAFA, PYCR3, TIGD5, RHPN1-AS1, RHPN1, ZC3H3, EEF1D, NRBP2, PUF60, MIR937, SCRIB,
MIR4664, SACK1H, IQANK1, ZNF623, CCDC166, LINC02878, MAPK15, GFUS, SCX, HSF1, BOP1, SLC39A4, DGAT1, VPS28, CATSPERQ, SCRT1, SLC52A2, FBXL6, CPSF1, MIR939, MIR1234, ADCK5, FOXA1, NPAS3, MIPOL1,
LY6E, LY6S-AS1, EPPK1, ZNF696, ZFP41, GLI4, TOP1MT, JRK, LYPD2, THEM6, SLURP1, ARC, GML, CYP11B1, PSCA, LOC100288181, LY6K, ADGRB1, CYP11B2, LY6E-DT, ZNF34, ZNF251, MIR661, PPP1R16A, RECQL4,
LRRC14, C8orf82, SLC33A2, LRRC24, ARHGAP39, GPT, ZNF707, EXOSC4, MAF1, CYC1, SHARPIN, WDR97, GPAA1, GRINA, PARP10, SPATC1, OPLAH, PLEC, TONSL, FOXH1, KIFC2, LRFN5, GPIHBP1, ZFTRAF1, ZNF517,
RPL8, COMMD5, ZNF7, ZNF250, ZNF16, C8orf33, MROH1, HGH1, LY6H, TMED10P1, ZNF252P, ZNF252P-AS1, GABRG3, DEPTOR, YY1AP1, UBE3A, FAM135B, MIR4498, RAB35, MIR1178, PTP4A3, MROH5, CIT, BICDL1, GPR20,
LINC01300, CHRAC1, DENND3, SNORD115-45, SNORD115-44, SNORD115-42, SNORD115-47, SNORD115-41, SNORD115-40, SNORD115-48, LINC00051, MIR4472-1, TSNARE1, AGO2, CCDC92, LINC00939, ACADS, LOC100134868, GABRA5, KCNK9, TRAPPC9, MIR4715, SLC45A4, ATP6V0A2, SNORD115-1,
SNORD115-28, PWAR4, SNORD115-26, SNORD115-23, SNORD115-24, SNORD115-25, SNORD115-22, SNORD115-30, SNORD115-20, SNORD115-33, SNORD115-37, SNORD115-34, SNORD115-39, SNORD115-35, SNORD115-38, SNORD115-13, SNORD115-27, SNORD115-14, SNORD115-16, SNORD115-17, SNORD115-19, SNORD115-18, RPLP0, GCN1, DNAH10,
AACS, PXN-AS1, PXN, SPPL3, POP5, UNC119B, MIR4700, MLEC, FAM182A, CABP1, ATP10A, LINC00929, PWAR1, SNORD115-2, SNHG14, SNORD115-21, SNORD115-32, SNORD115-31, SNORD115-15, COL22A1, SNORD116-8, SNORD116-7, SNORD116-5, SNORD116-2, SNORD116-18,
SNORD116-19, SNORD116-24, SNORD116-28, SNORD116-23, SNORD116-26, SNORD116-12, SNORD116-10, SNORD116-22, SNORD116-14, SNORD116-15, SNORD116-11, SNORD116-17, SNORD116-6, SNORD116-13, SNORD116-16, SNORD116-1, SNORD116-27, SNORD116-25, SNORD116-20, SNORD116-21, SNORD116-29, SNORD116-4, SNORD108, SNORD64, SNORD107,
PWAR5, SNORD116-9, PWARSN, SNORD116-3, DDX55, ZNF664, COX6A1, PLA2G1B, MSI1, SIRT4, GABRB3, ZFAT-AS1, TRIAP1, HPYR1, ARHGAP36, SNURF, TMEM132B, SNRNP35, RILPL1, MIR3908, TMED2, RNF10, DHX37, RFLNA, CYFIP1,
TUBGCP5, GATC, SRSF9, NRAV, DYNLL1, COQ5, KCNQ3, NPAP1, MIR30D, MIR30B, LOC286094, LOC100128714, LOC283683, STK26, RAP2C, ENOX2, SCARB1, UBC, MIR5188, BRI3BP, CCN4, NDRG1, LOC100129520, MAGEL2, ST3GAL1,
ZFAT, EIF2B1, SNORD115-3, SNORD115-4, SNORD115-6, SNORD115-7, SNORD115-8, PABIR2, DNAAF11, PWRN1, NIPA2, IGSF1, OR13H1, NIPA1, FRMD7, MBNL3, HS6ST2-AS1, SLC25A14, ZNF280C, RAB33A, NDN, ZNF664-RFLNA, SNRPN, SMARCA1, APLN,
SASH3, BCORL1, ELF4, OCRL, SNORD115-36, SNORD115-11, SNORD115-29, SNORD115-43, SNORD115-10, TMEM71, SLA, PHF20L1, SNORD115-9, SNORD115-12, SNORD115-5, MIR18B, MIR363, MIR20B, MIR92A2, MIR19B2, MIR106A, HPRT1, CCDC160, PHF6, MIR450A1,
MIR424, MIR450B, MIR542, MIR503HG, MIR450A2, MIR503, RTL8B, RTL8C, WHAMMP3, USP26, TFDP3, GPC4, RBMX2, GPR119, AIFM1, KHDRBS3, TG, ACTRT1, MKRN3, MIR4508, UTP14A, XPNPEP2, ZDHHC9, SMIM10, MOSPD1,
PABIR3, POTED, ETDB, PLAC1, LINC00629, RTL8A, SMIM10L2B, ZNF75D, LYNX1, LY6D, SLC9A6, FHL1, MMGT1, FIRRE, SNORD109B, SNORD109A, NCOR2, STAG2, SH2D1A, PRR32, DCAF12L1, GOLGA8DP, XIAP, PRDM9, GPC3,
CT55, SMIM10L2A, INTS6L, PMCHL1, ADGRG4, MAP7D3, GOLGA6L1, MIR504, FGF13-AS1, FGF13, LOC340107, DCAF12L2, THOC2, CDH9, ZNF449, VGLL1, F9, SRD5A1P1, MIR320D2, LDOC1, SPANXD, HS6ST2, ZIC3, CDR1, GTF2H3,
SOX3, LINC00632, HTATSF1, BRS3, CD40LG, ARHGEF6, MIR934, LINC00892, GPR101, SPANXC, PTK2, MAGEC3, MAGEC2, OR2T34, MIR505, CXorf66, MIR4637, OTULINL, DHRS4L2, PWRN2, LOC401177, CDH12, RAF1, CT45A6, AP1G2,
JPH4, DHRS4-AS1, DHRS2, SPANXB1, PIGG, CDH18, ZNF721, ANKH, LOC100130744, OTULIN, ATP5ME, BASP1-AS1, BASP1, CARMIL3, NRL, CPNE6, DCAF11, PSME1, PSME2, FITM1, EMC9, PCK2, ZNF141, ZNF876P, DHRS4L1,
DNAH5, ZFHX2, THTPA, OR11H2, MAGEC1, SPANXN4, LRRC14B, CCDC127, RNF31, PLEKHG4B, REC8, CHMP4A, TM9SF1, TSSK4, IRF9, MDP1, IPO4, NEDD8-MDP1, NEDD8, GMPR2, TINF2, PCGF3, TGM1, ATP11C, MYL5,
SLC49A3, CEBPE, C14orf119, PDE6B, CT45A2, ZNF732, RETREG1, DHRS4, SDHA, MARCHF11, PDCD6, ZNF622, CMA1, MIR208B, SAGE1, SNORD61, RBMX, MCF2, SPANXN2, SLITRK4, UBE2NL, HLA-DQB1, OR10G3, SALL2, AHRR,
SLC9A3-OT1, CDH10, MIR4456, EXOC3-AS1, EXOC3, SLC9A3, OR10G2, CBLN3, SDR39U1, KHNYN, NYNRIN, RIPK3, NFATC4, LTB4R2, RABGGTA, CIDEB, ADCY4, LTB4R, NOP9, DHRS1, SLC7A8, CDH24, REM2, ACIN1, GUSBP1,
RBM23, AJUBA, HAUS4, MIR4707, C14orf93, PRMT5, MYO10, PSMB11, PSMB5, DAD1, MIR4278, SRD5A1, TENT4A, GZMH, CTSG, GZMB, ABHD4, NGDN, SLC7A7, LRP10, OXA1L, METTL3, GOLGA8S, RPGRIP1, MIR208A,
LINC01020, RAB2B, SNORD8, TOX4, SNORD9, SUPT16H, CHD8, ICE1, MMP14, MRPL52, TAS2R1, SPANXN3, SPANXN1, MIR891B, MIR890, MIR888, MIR892B, MIR891A, MIR892A, SLITRK2, LINC01018, OR4E2, MIR4458, MIR4458HG, LOC729506,
OR4K1, OR4K5, UBE2QL1, OR4M1, OR4Q3, MIR4636, OR4K2, OR4N2, CT45A1, LOC100129917, NSUN2, SNHG18, SNORD123, PABPN1, BCL2L2, PPP1R3E, BCL2L2-PABPN1, SLC22A17, CMTM5, IL25, MYH6, EFS, LINC02145, MED10, MYH7,
LOC100289650, CT45A5, FBXL7, ABCA11P, STXBP6, ATPSCKMT, LINC00641, CFAP90, FASTKD3, IRX2-DT, IRX2, ENTPD5, ZNF410, FAM161B, HOMEZ, MARCHF6, CCT5, ROPN1L, ANKRD33B, CT45A3, MTRR, ADAMTS16, PSG10P, OR4K13, IRX1,
OR5AU1, HNRNPC, LOC442132, PTGR2, MIR548D2, MIR548AA2, MIR4505, BBOF1, ALDH6A1, CEP72, LOC285692, DAP, CMBL, NPC2, MIR4709, ISCA2, TMEM253, ZNF219, SYNDIG1L, ABCD4, PPY2P, VRTN, SEMA5A, OR6S1, KSR1,
IRX4, ADCY2, VSX2, RNASE1, DAP3, PNMA1, MSTO2P, PROX2, DLST, RPS6KL1

Low copy number (1063):
EMB, PCED1B-AS1, AMIGO2, ZNF132, PCED1B, PRSS55, MIR4698, CCDC83, CLTA, OR52M1, RPAP3, CTR9, SNORA2C, KANSL2, SNORA2A, MIR1291, ENDOU, LALBA, OR8S1, ANP32D, LYLDT1, ZNF641, ASB8, PFKM, CCDC184,
OR10AD1, SENP1, H1-7, COL2A1, TMEM106C, PRB2, ADAM5, ADAM3A, LOC157273, SLC48A1, RTL4, ENY2, EBAG9, TRHR, NUDCD1, MIR4661, PIP4P2, SLC26A7, TMEM74, C2CD5, FAM90A10, FAM90A7, GOLGA8T, GOLT1B, SPX,
RECQL, CCN3, IAPP, SAMD12-AS1, DERA, STRAP, HDAC7, RAPGEF3, SLC38A2, TANGO2, RIPK2, LDHB, KCNJ8, CEBPD, TMEM70, ELOC, STAU2-AS1, FLJ39080, MIR2052, RPL7, RDH10, LOC100130301, SLC36A3, LINC02249, GDAP1,
UBE2W, AKR1C4, CMAS, UBE2V2, MCM4, ZFHX4-AS1, UCHL1, NSUN7, SHISA3, PHOX2B, DCAF4L1, SLC30A9, BEND4, TMEM33, MIR4801, PTTG2, SNAI2, KLF3-AS1, KLF3, TLR6, MIR574, TLR10, CHRNA9, PDS5A, LOC401127,
RMDN1, LOC344967, LIAS, MIR4802, UGDH, ATP6V0D2, C8orf88, PGM2, LOC100287846, WDR19, RPL9, KLHL5, RFC1, CLXN, FAM114A1, KLB, E2F5, CA1, RBIS, CA13, CA3, CA2, PKHD1L1, NECAB1, OTUD6B,
LRRCC1, CALB1, LRRC69, SLCO1C1, DEFB4B, ETNK1, DCAF4L2, CAPZA3, PLCZ1, KCNV1, SPAG11A, LINC00293, DEFB4A, PYROXD1, PI15, DECR1, MYOM2, ENPP2, OCIAD2, RERGL, MIR3974, SLCO1A2, ZNF419, SMCO3, H2AJ,
H4C16, WBP11, LOC100506393, ERP27, CHRFAM7A, EPS8, PLEKHA5, NIPAL1, COMMD8, ALG10, HNF4G, SKP1P2, MIR920, COLEC10, OCIAD1, MED30, DYNC2H1, SLC38A4, PSKH2, NBN, ABCC9, RANBP17, RHOH, PEX2, LY96,
TMEM64, GABRP, TERF1, MIR5681A, MIR5681B, IL7, FRYL, HEY1, SLC10A4, CPNE3, RELL1, ARAP2, PPDPFL, WWP1, TLR1, FABP5, MIR5708, PMP2, FABP12, FABP4, FABP9, SCAF11, SNX16, PKIA, OSGIN2,
SYBU, EMC2, SLC10A5, ZFAND1, IMPA1, MIR548AO, CHMP4C, STARD13, SMIM14, UGDH-AS1, ZNF705B, SLAIN2, ART4, C12orf60, GPR139, SLCO1B7, YAF2, ZCRB1, ARHGDIB, GUCY2C, CNGA1, ATP10D, NFXL1, ALKAL1, TNFRSF11B,
MRPS28, MAL2, TPD52, ZBTB10, VDR, LINC00938, TWF1, LOC390705, IRAK4, PUS7L, C8orf44, VCPIP1, SNHG6, SNORD87, VXN, MYBL1, REXO1L1P, ALG10B, YIPF7, GUF1, PSD3, ZC2HC1A, STMN2, SLCO1B3, CNGB3,
NWD2, PDE3A, SOX17, UBE2K, AEBP2, RERG, MGP, COPS5, TCF24, CSPP1, GYS2, PDE6H, CRISPLD1, PLBD1, RB1CC1, CORIN, ATF7IP, NPBWR1, GABRA4, LMO3, MGST1, MSC, PTPRO, PRICKLE1, ZNF704,
LINC00967, CRH, TRIM55, RRS1-DT, RRS1, ADHFE1, PTTG3P, PPHLN1, PCMTD1, SBSPON, JPH1, GNPDA2, ZFHX4, LOC100506314, MANSC1, LOH12CR2, N4BP2, PIK3C2G, ZAR1, LINC00534, TCEA1, MRPL15, LYPLA1, MIR2053, REDIC1,
ABCD2, LINC01289, MIR124-2, MIR124-2HG, LOC401463, BHLHE22, RP1, CWH43, APBB2, GXYLT1, KIF21A, PPP1R42, PRKDC, ATP6V1H, SGK3, C8orf44-SGK3, MIR614, COX7B2, GPRC5D, LOC392232, TRPA1, MOS, RPS20, SNORD54, GABRG1,
GABRA2, LINC01559, ARID2, DBX2, RACGAP1P1, PLEKHA8P1, LINC01299, ARMC1, LINC00251, MCMDC2, CPNE8, TRAM1, PGCKA1, EMP1, LRP6, LOC286189, SBF1P1, TMEM156, EIF3E, CYP7B1, RSPO2, DDX47, RPL13AP20, CPLX1, VSTM1,
LOC100132891, ADAMTS9, MIR372, MIR373, MIR371B, MIR371A, TMEM68, PRDM14, RUNX1T1, RGS20, LRRK2, ARFGEF1, TFPT, CHCHD7, LINC00968, SDR16C5, PLAG1, SPIDR, TGS1, MIR516B1, MIR518A2, MIR517C, MIR522, MIR521-1, MIR519A1,
MIR527, MIR520H, MIR516A1, MIR518E, NKAIN3, GGH, TTPA, YTHDF3, MTFR1, PDE7A, DNAJC5B, PRPF31, CNOT3, LENG1, TSEN34, DMBT1, SLCO1B1, LILRB1, LILRA2, LILRA1, LILRP2, LAIR2, KIR3DX1, LAIR1, STAU2,
LILRB5, ATP8A1, DUSP16, SULF1, LILRA4, CDC42EP5, LENG9, TTYH1, LENG8, FAM234B, DNAJC24, MMP16, TARM1, SLCO5A1, RBM47, DAZ2, CACNG6, TXK, NLRP12, MIR613, CDKN1B, CREBL2, GPR19, MYADM, CYP7A1,
LOC286177, LINC00588, UBXN2B, CSMD1, OSCAR, NDUFA3, PENK, BPNT2, LOC286190, LACTB2, MIR520E, MIR519E, MIR515-1, MIR515-2, MIR523, MIR525, MIR520C, MIR520A, MIR521-2, MIR519D, MIR526A1, MIR524, MIR520F, MIR517A, MIR520B,
MIR518C, MIR518B, MIR518F, MIR526B, MIR1283-1, MIR519C, MIR518D, MIR518A1, MIR1283-2, MIR519B, MIR516B2, MIR526A2, MIR516A2, MIR519A2, ANO6, SLC38A1, GSG1, NELL2, HNRNPA1P10, TMC4, MBOAT7, SLC7A13, MIR1323, MIR498, MIR512-2,
MIR512-1, WHAMMP1, LILRB2, MIR4752, OPRK1, MIR4749, PTOV1, MIR4751, GUCY1B2, CNTN1, APOLD1, SDCBP, NSMAF, TBC1D1, LOC100507651, MIR517B, MIR520G, MIR520D, LILRA5, ADAMTS20, DPRX, NLRP4, LILRB4, MIR4470, ASPH,
PTOV1-AS1, GRXCR1, TBC1D17, MIR4750, TOX, SIGLEC16, CCDC158, CACNG8, MIR935, CACNG7, GABRB1, NCOA2, TMEM86B, PPP6R1, HSPBP1, BRSK1, RCN3, ADM5, CPT1C, MIR5088, PRMT1, BCL2L12, IRF3, PCSK6, SCAF1,
NOSIP, PRRG2, RRAS, PRR12, TAF1B, BCL2L14, NLRP13, FUZ, MED25, C8orf34, MIR548H4, ST18, PTPRH, AKT1S1, PNKP, SCAPER, TMEM117, CA8, LOC100130298, HTR7P1, ZNF784, SSC5D, SBK2, SBK3, ZNF628,
NAT14, SHISA7, ISOC2, ZNF865, ZNF524, TMEM150B, ZNF579, FIZ1, IL11, KMT5C, COX6B2, GARIN5B, TMEM190, FCGRT, MIR150, SNORD32A, SNORD34, SNORD33, RPL13A, RPS11, SNORD35A, SNORD35B, TSKS, AP2A1, ZNF813,
LOC284379, DKFZP434J0226, IGFL2, RPS9, PREX2, TP63, NCR1, FLT3LG, PIH1D1, ALDH16A1, LIMCH1, EPS8L1, DNAAF3, PPP1R12C, SYT5, IZUMO2, SIGLEC11, EXT1, SNAR-D, SNAR-B2, SNAR-B1, ZNF808, CYP1B1-AS1, ZNF473, XKR9,
SMIM17, ZNF470, ZNF71, CCDC106, EPN1, ZNF581, ZNF580, LINC00965, RAB2A, LYN, AMY2A, UBE2S, PRSS3P2, RPL28, TMEM238, BIRC8, FAM90A27P, VN1R4, ZNF845, ZNF331, TPM3P9, NLRP5, DKKL1, SLC17A7, GFY,
PTH2, FCAR, LRRC4B, KCNC3, ASPDH, NAPSB, JOSD2, SYT3, EMC10, NR1H2, POLD1, GARIN5A, SPIB, NAPSA, MYH14, IGFL1, IGFL3, SEC24D, GALP, NLRP8, XKR4, IGFL4, ATF5, TMEM160, TNNI3,
ZNF137P, MIR320E, FKRP, STRN4, SLC1A5, ZNF701, ZNF534, ZNF347, PDZRN4, NOVA2, ZNF835, ZFP28, U2AF2, ZNF611, ZNF600, NLRP9, ZNF321P, ZNF320, LOC100505718, CD37, TEAD2, VN1R2, ZC3H4, KASH5, MYBPC2,
PLPP5, PNMA8B, PNMA8A, ZSCAN5B, RALYL, ZNF787, ZNF444, SAMD12, ZSCAN5A, SAE1, HEBP1, SBF2, NLRP7, STAR, LSM1, BAG4, ZNF880, MIR643, ZNF528, ZNF610, CCDC61, MIR769, PGLYRP1, CLEC11A, NPAS1,
ARHGAP35, PTGIR, DACT3, GNG8, DACT3-AS1, PRKD2, SNAR-E, AP2S1, ZNF665, LETM2, EIF4EBP1, ASH2L, ZNF582-DT, ZNF583, ZNF667-AS1, ZNF471, DDHD2, USP17L4, USP17L1, CHD7, ZNF542P, ADRB3, MIR4324, SLC6A16, ZNF677,
ZNF765, PPP2R1A, ZNF836, ZNF761, ZNF616, MEIS3, C19orf81, ERVV-2, ERVV-1, GPR32, SNORD88C, PPP5D1P, CCDC8, MIR3190, MIR3191, BBC3, INAFM1, TM2D2, HTRA4, GRIN2B, EYA1, ADAM32, ZNF766, ZNF480, SHANK1,
TNNT1, DTHD1, KIR3DL3, ZNF578, ZNF473CR, ZIM2, PEG3-AS1, PEG3, MIMT1, PDPR, ZNF415, GP6, ZNF160, GOT1L1, NAPA-AS1, KPTN, ZNF667, NAPA, LOC728323, ZNF703, LOC728024, ZNF702P, ZNF816, KCTD8, ZNF816-ZNF321P,
SELENOW, TPRX1, NOP53, SNORD23, SLC8A2, NSD3, SNORD88A, SNORD88B, ACP4, C19orf48P, KLK3, PPP5C, KCNJ14, CYTH2, CCDC9, BORCS5, PLEKHA2, RASIP1, MAMSTR, FUT1, IZUMO1, FGF21, ZNF614, ZNF432, EMP3,
ZNF175, LINC01530, TMEM143, ODAD1, ZNF114, CARD8-AS1, CEACAM18, SIGLEC8, SIGLEC6, HAS1, FPR1, MIR125A, MIR99B, MIRLET7E, SPACA6, PLPBP, ERLIN2, PAG1, SIGLEC9, SIGLEC7, PXDNL, CHRNA6, THAP1, MIR4469, ZNF613,
ZNF350, ZNF615, FPR2, TP53TG3D, ZNF541, TACC1, RAB11FIP1, BRF2, ATP8A2, LINC03042, FAM110B, C5AR2, C5AR1, ZNF324B, ZNF525, SIGLEC17P, CD33, IGLON5, SIGLECL1, CLDND2, C19orf84, VSIG10L, ETFB, NKG7, LIM2,
SIGLEC10, LOC100129083, KLK5, KLK8, KLK9, KLK12, KLK10, KLK11, KLK14, KLK13, CTU1, SNAR-F, NTN5, DBP, CA11, SPHK2, RPL18, ZNF446, SLC27A5, TMEM277P, KLK1, LMTK3, HIF3A, CPA6, KLKP1,
KLK4, SYNGR4, POTEA, KDELR1, CNBD1, ADGRA2, CABP5, PLA2G4C, HSD17B14, BCAT2, DKK4, VDAC3, RNF170, ZNF649, AURKC, ZNF805, ZNF460, ZNF749, ZNF17, VN1R1, CALM3, BICD1, EHD2, PTPRM, CRX,
BICRA, KAT6A, KLK6, KLK7, SMIM19, ZNF324, SPACA4, SACK1E, FNTA, HGSNAT, KCNA7, NTF4, LIN7B, CGB8, CGB5, CGB7, CGB1, CGB2, SNAR-G1, SNAR-G2, CGB3, LHB, SNRNP70, RUVBL2, C19orf73,
PLEKHA4, PPP1R15A, TULP2, HOOK3, POLB, SULT2A1, FAM66B, ZNF577, CHRNB3, ZIM3, ZNF264, DUXA, KCNB2, PRKCG, ZNF304, TRAPPC2B, ZNF547, ZNF543, ZNF548, ZNF772, ZNF582, KCNU1, VRK3, POMK, ELSPBP1,
TRPM4, DHX34, CARD8, AP3M2, SULT2B1, ZNF83, FTL, GYS1, DHDH, LOC100130964, ZNF841, RDH13, TEC, SNAR-C3, SNAR-C4, FPR3, USP29, SLC20A2, HRC, ZNF468, ZNF705G, NLRP11, CLVS1, ZBTB45, PLAT,
MIR486-1, GRWD1, NKX6-3, GINS4, SIGLEC12, NUCB1, SLC2A13, FAM86B2, BSPH1, MIR4754, ZNF497, A1BG-AS1, A1BG, ZNF837, ADAM9, PPFIA3, GOLGA7, GRIN2D, BAX, GPRC5A, ZNF416, ZNF134, ZNF530, ZIK1, ZNF586,
ZNF776, FKBP1AP1, ZNF549, ZNF550, ZNF256, RPS5, LOC646862, ZNF584, FAM86B1, ZSCAN22, TSG1, ZNF8, IKBKB, IDO1, ZNF773, ZSCAN4, ZNF211, ZNF671, L3MBTL4, ZNF28, C8orf48, ADAM18, MIR3926-2, MIR3926-1, ZNF274,
LINC01194, ZNF544, ZNF154, ZNF551, ZNF552, ZNF587, LONRF1, ADAM2, C19orf18, LOC100128398, ZSCAN1, TCIM, SLC15A5, UNC5D, SFRP1, ZNF587B, ZNF418, TRIM28, ZNF606, RFPL4A, RNF122, TTI2, MAK16, NME7, DUSP26,
GPAT4, LIG1, ZNF417, ZNF814, CHMP2A, ZNF135, MSI2, ZNF329, NUP62, IL4I1, UBE2M, CHRNA7, ZSCAN18
